recycling endosome membrane
Xenopus tropicalis, Gene Ontology annotations

The lipid bilayer surrounding a recycling endosome.

Identifier: GO:0055038
Parent terms: is a endosome membrane; part of recycling endosome
Aspect: cellular component
Evidence codes: IBA biological aspect of ancestor; IEA electronic annotation; ISS sequence or structural similarity

Genes annotated directly (2):
- lamp5 (lysosomal associated membrane protein family member 5): located in, ISS
- rab11fip4 (RAB11 family interacting protein 4 (class II)): located in, ISS; IEA | is active in, IBA

Genes annotated directly: located in, IEA (40):
rap2c, inpp4a, washc1, slc1a1, rab10, stx12, atp11b, rab11fip2, rab11b, pdlim4, abhd17b, pacsin2, rab11a, ntrk1, abcb11.2, slc39a4, zfyve27, rab11fip1, cftr, slc9a5, abhd17a, nsg1, slc9a6, rab11fip5, rab11b.2,
slc9b2, sorl1, abhd17c, sorcs2, rap2a, atg9a, rab12, rap2b, slc31a1, tpcn1, slc9a3, rab13, slc9a9, slc9a7, atp13a3

Genes annotated directly: located in, IEA | is active in, IBA (6):
scamp5 rab11fip3 rab11fip4l ehd1 arf6 arf6.2

Genes annotated directly: is active in, IBA (9):
- baiap3 (BAI1-associated protein 3)
- ehd2 (EH domain containing 2)
- ehd3 (EH domain containing 3)
- ehd4 (EH domain containing 4)
- herpud2 (HERPUD family member 2)
- lztr1 (leucine zipper like post translational regulator 1)
- scamp1 (secretory carrier membrane protein 1)
- scamp3 (secretory carrier membrane protein 3)
- scamp5.2 (secretory carrier membrane protein 5 gene 2)
